Organism: Rattus norvegicus
Source: Gene Ontology annotations
Aspect: biological process
Evidence codes: ISO sequence orthology

Genes annotated directly (2):
- Gata6 (GATA binding protein 6): involved in, ISO
- Ppp2r3c (protein phosphatase 2, regulatory subunit B'', gamma): acts upstream of or within, ISO

Further genes annotated to more specific terms (11):
- Il17f (interleukin 17F)
- Ppl (periplakin)
- Il17a (interleukin 17A)
- Klk1c10 (kallikrein 1-related peptidase C10)
- Ivl (involucrin)
- Pgc (progastricsin)
- Evpl (envoplakin)
- Nod2 (nucleotide-binding oligomerization domain containing 2)
- Spink5 (serine peptidase inhibitor, Kazal type 5)
- Acod1 (aconitate decarboxylase 1)
- Camp (cathelicidin antimicrobial peptide)

GO term: regulation of antimicrobial humoral response
Any process that modulates the frequency, rate, or extent of an antimicrobial humoral response.
Identifier: GO:0002759
Parent terms: is a regulation of response to biotic stimulus; is a regulation of humoral immune response; is a regulation of defense response; is a regulation of response to external stimulus
Regulates: regulates antimicrobial humoral response
Child terms with annotated genes: positive regulation of antimicrobial humoral response (7); regulation of antimicrobial peptide production (9); negative regulation of antimicrobial humoral response (1)
